Curated Gene Ontology annotations of one organism
Evidence codes: ISS sequence or structural similarity

mitochondrial inner membrane (cellular component, GO:0005743)
- MT-CYB (Cytochrome b): located in, ISS

Organism: Megaloglossus woermanni
